Ccsap
Mus musculus, miEAA, miRTarBase mature

microRNAs (2):
- mmu-miR-140-5p
- mmu-miR-876-3p
